# DLNP_94, allen brain

Organism: Homo sapiens
Source: Human Reference Atlas ASCT+B tables
Organ: allen brain
References: Siletti, Kimberly et al. 2022. "Transcriptomic diversity of cell types across the adult human brain." bioRxiv. https://doi.org/10.1101/2022.10.12.511898; https://doi.org/10.1101/2022.10.12.511898

Gene markers (4):
CD200R1L ROBO3 RP11-421N8.3 RP11-511B7.2

Located in: cerebral cortex
